Epilepsy partial familial
Homo sapiens, Enrichr library Rare Diseases GeneRIF Gene Lists

Set type: genes associated with a disease
Resource: https://www.ncbi.nlm.nih.gov/gene/about-generif

Genes (54):
APP, ATP5IF1, BDNF, CACNA1A, CACNA1G, CACNA1H, CHRNA4, CLCN6, CLIC4, CPA6, DEPDC5, DYRK1A, FGF13, FLNA, GABBR1, GABRG2, GRIN2A, IDS, KCNQ2, KCNT1, KDM6A, KIF1A, KPNA7, LGI1, LGI2,
MT-CO1, MTOR, NLRP1, NLRP3, NPRL2, NPRL3, OS9, P2RX7, PCDH19, PDYN, PIGN, PROC, PROK2, PROKR2, PRRT2, RBFOX1, RBFOX3, SCN1A, SCN1B, SCN2A, SGCE, SLC25A22, SLC2A1, SLC4A10, SYN1,
TBC1D24, TPP1, TRMT44, TUBB1
